# ZNF239 (zinc finger protein 239)

Organism: Homo sapiens
Source: ChEA3 tissue library, heart
Content: genes co-expressed with the factor in samples of this tissue

Co-expressed genes (300):
GP1BA, BANK1, WNT4, KRT8P42, GLRA4, FKBP1C, DRC1, COL6A5, WDR87, KRT83, RP11-146F11.3, OR2T3, RP11-359P18.7, OR5M7P, RP11-510M2.4, RP11-209D20.2, MCHR1, SLC25A1P1, FAM170A, OR10G9, MARK2P17, KRT8P34, AC009120.8, DBX1, VN1R64P,
HDGFL1, OR2T34, KRT8P13, MUCL1, GPR32, AC018442.1, SYCN, GOLM2P1, KRT8P21, FEN1P1, CYP4F22, KRT8P37, ESPNL, GPR88, RP11-578F21.4, RPL23AP75, RP11-482L11.1, MIA2, HSPA8P5, CALHM4, NMUR2, RP11-713H12.2, TRPM8, RP4-673D20.3, BSN,
FAM186B, SLC7A4, TESK2, KRT8P50, AMER2, RP11-334L9.1, OSM, OPRK1, SPATA33, RGSL1, SH2D4B, PACC1, ADAMTS7P3, RPSAP52, ELMOD1, RBP5, NWD1, FAM227B, SORCS2, RGL4, FPR2, CHRNB2, HOXA11, SLC6A20, TAGAP,
FOXD1, ADAMTS17, TRPV3, TTLL11, SLAMF6, RTN4RL2, SEC14L4, ZNF177, C7orf25, SLC10A6, SLC13A3, CYP27C1, ABHD1, HTN1, TTLL10, PTPN6, NFKBID, TLCD3B, DHRS2, F2, CCHCR1, SNX20, ZNF596, CTNNA2, DNALI1,
TMEM218, SLC14A2, DPY19L2P3, SLC35D4, ZNF350, STPG1, GMEB2, LBX2, QTRT2, SLC35E2A, PABPC5, ZNF112, PTPRN2, PPP1R1B, STK31, ZNF584, KXD1, SLC25A38, GLB1L3, NCR3LG1, NECTIN3, MED19, RPH3AL, CUX2, ALOX5AP,
LRAT, APBA1, GRID2, SYK, NACAD, EVC2, EPHB6, HOMER2, RSKR, WDFY4, CEP128, FIGNL2, NIF3L1, IDH3B, BIN2, THSD1, LEO1, PRKCD, AGPAT3, SALL4P5, SLC25A25, MRPS5, TRAPPC4, LRRC8C, CYP4F29P,
H4C1, CHST14, APLF, KLHL29, OLA1P3, ZMIZ2, STX11, MLLT3, WDR72, ZNF513, MAPK13, KRT8P46, UVRAG, CFI, RIC3, MC1R, CPT1C, SLC11A2, PANK2, CLEC16A, ZNF414, TMEM200C, KBTBD6, SPAG16, PLPP2,
EDC4, OSBP2, INTS7, CDR2, HERC2P9, AC087499.5, RSAD2, ERCC6, DIP2A, CYP17A1, MYBL1, NANOG, MOB2, PKD1P6, GTPBP1, RPGR, RNF19B, IFIT2, NFATC1, CACTIN, ELFN1, CSK, ALG1L1P, FKBP1A, TARBP2,
TRAF4, KIF3C, WRNIP1, GTF2E2, SNW1, CC2D2A, DAPK3, CRLF3, NPTXR, GABBR2, RIOX2, CCDC82, AFTPH, SAMD9, WFDC1, PCGF1, FAR2P1, MTF1, SLC9A6, STAG3L2, TBCK, LGI4, PLCB2, KEAP1, ZBTB46,
EEF1E1, RASEF, RP11-5P22.1, RGS2, PPIAP25, ADGRF1, FHOD1, ADGRA3, CARD14, SCNM1, MEN1, NUP42, STAB2, ROCK1P1, RAB3D, STAMBP, HCLS1, WRAP53, SNX14, SMAD7, PRDM5, TRIM47, IKZF3, C5AR1, RAG2,
MYD88, KAT7, NUP54, NAB2, PXK, TAP2, CAPN10, B4GALNT2, ZNF639, REXO1L6P, MGST1, CYP3A5, GOLGA6L4, SEMA7A, ZDHHC18, ACSM2B, ACSM2A, MR1, SLC6A9, ADH1A, RASSF2, SLC9A8, SCARA3, PRSS3, AGBL4,
RUBCN, C15orf61, XAF1, TMUB1, KATNBL1, DTNA, TRIM22, ZNF671, TTC6, IRX3, SCRN3, DGKA, LAMC2, OPN4, FAM184A, FEN1, FAIM2, DNAJC1, GCOM1, DMWD, GOLGA6C, PTPRC, DYNC2I1, PRSS22, ARSJ
